Gene set: TG(24:0/22:5(4Z,7Z,10Z,13Z,16Z)/22:5(7Z,10Z,13Z,16Z,19Z))
Species: Homo sapiens
Database: Harmonizome dataset HMDB Metabolites of Enzymes
Link: http://www.hmdb.ca/metabolites/HMDB47554
Set type: metabolite
Association: protein-metabolite associations by manual literature curation
Measurement: association by literature curation

Genes (34):
CEL, MGLL, LIPE, PNPLA4, LIPC, APOC3, APOA4, CPT1A, APOA5, LIPA, APOB, LPL, DGAT2, PNPLA3, CES1, LIPF, APOE, CPT2, APOA1, PLB1, SLC27A1, LIPG, PNLIPRP2, MTTP, MOGAT2,
CD36, MOGAT3, MOGAT1, P4HB, PNLIPRP1, PNLIP, CPT1B, DGAT1, CETP
